Disease: Fetal Death
Species: Homo sapiens
Database: Comparative Toxicogenomics Database
Identifier: MESH:D005313

Marker or mechanism genes (6):
- NFE2L2 (NFE2 like bZIP transcription factor 2): PMID 29255069
- OXT (oxytocin/neurophysin I prepropeptide): PMID 5067144
- PDGFRA (platelet derived growth factor receptor alpha): PMID 11023856
- LPAR1 (lysophosphatidic acid receptor 1): PMID 11087877
- RDH10 (retinol dehydrogenase 10): PMID 27793605
- GRHL3 (grainyhead like transcription factor 3): PMID 6635991
